Organism: Mus musculus
Source: Enrichr
Each entry lists genes associated with a phenotype.

Absent Midbrain MP:0012087: Apc, Lhx1, Otx2, Wnt1, Ssbp3, Nodal
Absent Molars MP:0003931: Lef1, Wnt10a, Pax9, Traf6, Msx1, Edar
Absent Nasal Placodes MP:0006293: Hhex, Six3, Csk, Otx2, Pax6, Dkk1
Absent Nodal Flow MP:0012093: Odad4, Dnah11, Kif3a, Foxj1, Ift46, Mks1, Noto
Absent Optic Chiasm MP:0009771: Rpgrip1l, Vax1, MORC2, Vsx2, Pax2, Psph
Absent Organized Vascular Network MP:0000263: Crebbp, Paxip1, Ptprb, Piezo1, Kdr, Creld1, Ttn, Foxo1
Absent Pancreatic Alpha Cells MP:0009178: Arx, Onecut1, Eif2ak3, Pax6, Isl1, Neurog3, Glis3
Absent Pancreatic Beta Cells MP:0009174: Onecut1, Nkx2-2, Eif2ak3, Pax4, Pax6, INS, Neurog3, Glis3
Absent Paraxial Mesoderm MP:0012184: Msgn1, Mesp2, Mecom, Mesp1, Drap1, Lrp6, Ddx11
Absent Peripheral Lymph Nodes MP:0008464: Ltbr, Ctnnb1, Ltb, Tnfsf11, Lta, Tnf
Absent Pituitary Gland MP:0005315: Nog, Fgf10, Nkx2-1, Otx2, MORC2, Disp1
Absent Podocyte Foot Process MP:0008138: Bbs10, Foxc2, Wt1, Lmx1b, Podxl, Itga3
Absent Podocyte Slit Diaphragm MP:0008061: Foxc2, Nphs1, Sgpl1, Lmx1b, Nphs2, Podxl, Hprt1, Myo9a
Absent Popliteal Lymph Nodes MP:0009634: Il7, Ctnnb1, Ltb, Lta, Tnf, Map3k14, Tox
Absent Primitive Endoderm MP:0011185: Dctn6, Med20, Prim1, Gata6, Nanog, Atp2b1, Fgfr2
Absent Primordial Germ Cells MP:0008393: Bmp4, Kitl, Smad1, Bmp8b, Prdm1, Mad2l2
Absent Primordial Ovarian Follicles MP:0011122: Figla, Adrm1, Rad21l, Tex12, Cdk2, Lhx8, Foxl2, Elavl2
Absent Retina Rod Cells MP:0008454: Rd3, Bsg, Nrl, Mitf, Prph2, Rorb, Pde6b
Absent Skin Pigmentation MP:0001189: Kitl, Spag9, Kit, Mitf, Sox10, Ptpn6, Tyr, Pax3
Absent Spleen White Pulp MP:0005046: Diaph1, Traf6, Dck, Il2rg, Slc37a4, Psmb10
Absent Submandibular Gland MP:0009524: Edn1, Ednra, Twsg1, Satb2, Fgf10, Pitx1, Fgfr2
Absent Superior Cervical Ganglion MP:0001014: Ret, Brd2, Actn4, H13, Rpgrip1l, MORC2, Gfra3, Ngf
Absent Tertiary Ovarian Follicles MP:0011130: Prop1, Cdkn1b, Sh2b1, Gnrhr, Ggt1, Ptpn6, Wdr11
Absent Third Pharyngeal Arch MP:0010642: Med12, Tbx1, Aldh1a2, Rdh10, Prdm1, Kdr, Ptch1, Hif1a
Absent Thymus Corticomedullary Boundary MP:0013741: Cacnb4, Socs1, Bcl11b, Lrrc8a, Prkdc, Map3k14
Absent Thyroid Gland MP:0005314: Foxe1, Pax8, Abca5, Fgf10, Nkx2-1, Pax3, Fgfr2
Absent Tibia MP:0002728: Rab23, Shh, Wdr19, Rspo2, Sp8, Cert1, Gli3
Absent Tongue MP:0009905: Crkl, Cyp51, Ece1, Otx2, Ift27, Psph
Absent Tunnel Of Corti MP:0003151: Tub, Ildr1, Slc12a2, Pcdh15, Atp2b2, Fgfr3, Pou4f3
Absent Ulna MP:0004360: Bmp5, Lmx1b, Fgf10, Wnt7a, Reck, Tbx3, TP63
Absent Upper Incisors MP:0004790: Cdon, Lef1, Tbx1, Msx1, Gli2, MORC2, Bmp7, Disp1
Absent Ureteric Bud MP:0010978: Gdf11, Eya1, Gdnf, Osr1, Lamc1, Gfra1, Gata3, Pax2
Absent Utricle MP:0004369: Shh, Lmx1a, Hoxa1, Gata3, Slc25a13, Pax2
Absent Vertebral Body MP:0004668: Tbx1, Rpgrip1l, MORC2, Pax1, T, Nkx3-2
Absent Vestibular Hair Cells MP:0004325: Sox2, Kcnq1, Lama2, Tmprss3, Atp2b2, Pou4f3, Atoh1
Absent Vestibular Saccule MP:0004315: Eya1, Shh, Gbx2, Lmx1a, Hoxa1, Gata3, Pax2
Absent Vomeronasal Organ MP:0013595: Dlx5, Gas1, Six1, Otx2, Disp1, Psph
Accumulation Of Giant Lysosomes In Kidney/Renal Tubule Cells MP:0005060: Clcn7, Neu1, Lrrk2, Lgmn, Rab8a, Acp2, Gusb, Lyst
Acidemia MP:0003030: Edn2, Ryr1, Klhl3, Slc4a1, Mmut, Slc4a4, Slc26a7
Additional Anastomosis Between Intracranial Vertebral Arteries MP:0014003: Col4a2, Ehbp1l1, Chst11, Cirsr, Adcy9, Atp11a, Tent5c, Trim45

Collection: MGI Mammalian Phenotype Level 4 2024
